Kobus vardonii: curated Gene Ontology annotations
Source: UniProt-GOA
Evidence codes: ISS sequence or structural similarity

mitochondrial inner membrane (cellular component, GO:0005743)
- MT-CYB (Cytochrome b): located in, ISS
